Set: SW 982
Species: Homo sapiens
Database: Harmonizome dataset Klijn et al., Nat. Biotechnol., 2015 Cell Line Gene Expression Profiles
Description: disease: synovial sarcoma (Cell Line Ontology, CLO_0009206)
Set type: cell line
Association: gene-cell line associations by differential expression of gene across cell lines
Measurement: gene expression by RNA-seq

High expression (587):
PDLIM7, MGAT1, MFAP2, CCDC71L, TNFSF4, PNLDC1, PIP5K1C, DHX58, SOCS5, HELZ2, TRIM14, PHETA2, H6PD, TRIM62, DNAPTP3, LRRC17, SPOCD1, LOXL2, IGFBP7, IFIT5, IFI35, KANK2, LOC100507156, HIC1, NBPF10,
ITGA1, ARSK, PAPPA, COL5A3, IFI6, HERC6, SHFL, RARB, RCN3, SP100, EVA1B, MX2, DNMBP-AS1, PELO, MIER2, TEX56P, KATNAL1, TGFB1I1, ZNFX1, LTBP3, STAT2, OAS3, MARCKS, AFAP1, SNED1,
ISG15, CERCAM, C1R, FRMD6, GFPT2, PARP10, WNK4, TRIOBP, GLB1L, DHRS3, IFIT1, UBA7, TYMP, RIGI, MX1, ADAM19, NCOR2, PARP3, OAS2, SLC39A13, BST2, EMILIN1, PML, MACIR, ARFRP1,
TRIM22, USP18, IRF7, THBS2, PDLIM5, FMNL3, ZNF827, SMIM3, C11orf68, ZBTB4, PCOLCE, IRF9, PCOLCE-AS1, TRIM21, MRC2, KCTD10, ANGPTL6, TBC1D2B, SLC15A3, MTMR11, DDX60, EIF2AK2, AEBP1, SCO2, DDX60L,
SKI, DNMBP, ECI2, IFIT3, SEC14L2, SMTN, SH3BP5L, THSD4, SPARC, EFEMP2, SLFN5, CTSB, COL6A2, ITPRIP, CAPZB, TMEM158, ANPEP, CRIPAK, COL5A2, ANXA6, FAM114A1, LIF, ATXN1, GPX8, SLC12A4,
ENG, DLGAP4, TGFB1, COL1A1, PCNX1, SSC5D, NAGK, COL18A1, TRPC4AP, RASA3, PKD2, SYNJ2, DOCK1, ZNF175, SNPH, OGFR, ITGA5, RGMB, ANTXR2, TICAM2, IFITM1, HIVEP3, LUZP1, SCG5, MXRA8,
SP110, PHLDA2, RFTN1, SKIC3, UVSSA, LAP3, TMX4, RTL8C, ARHGEF40, TAGLN, LMF2, NRP1, SLIT2, APBB2, AP3B1, PTPN21, ADAMTS6, CIMAP1B, ABI3BP, TSPAN5, DTX3L, TLN1, LMBR1L, ARHGAP24, PRECSIT,
FBN1, SMAD3, SSH1, GNAI2, DDR2, TRIM5, SMG6, SEC31A, HOXC6, COL6A1, RRAS, ILK, GLIPR1, MFSD1, IFITM3, TPM1, SIX1, N4BP1, VCAN, ZHX3, SORBS3, FHAD1, NXT2, FRMD4A, DTWD1,
NPR2, OXTR, IGFBP6, TRPV2, COL5A1, ERCC2, PKD1, MARVELD1, STARD4-AS1, LOC100294362, TMED7-TICAM2, HERC4, ADD1, GAL3ST4, DNAAF9, FKBP7, TK2, BMPR2, ZNF699, MYL9, PPP1R18, BMP1, DMWD, NEXN-AS1, CUL7,
SAMD9L, STARD13, TRIM78P, SPOCK1, BMERB1, RBM43, SLAIN2, EBF4, PHC2, SHISA5, NAV1, NFAT5, DRAM1, ANKH, NBPF8, STC2, SERPINB8, PARP9, FLT3LG, MIR22, SH2B3, ZSWIM8-AS1, GNAO1, KLF7, SAP30L,
IFIH1, ZSWIM8, PRPF40B, RGMB-AS1, SAMD14, CTSO, PPP4R1L, NOTCH2, PBXIP1, ERCC1, STAT1, PTPN14, EID1, CEP170, FHIP2B, LGALS1, NREP, UBE2L6, SYDE1, SYNE1, ZNF812P, CACNA1C, PLIN3, MAP7D1, STEAP3,
COL12A1, GNA11, FAM89B, NMT2, GABBR1, GBP1, ELK3, TPM2, MVP, AHRR, TRAM2, ATP10D, ANKRD11, IFI27L2, AP4M1, ARAP3, GAS2L1, SNTB2, FBXL13, MMP19, SAMD9, SGCB, RIN1, C1S, CCDC102B,
RBFOX2, TECPR2, BATF2, CLIC4, LOC100652925, TWF2, RRBP1, PARP14, GPR176, RNF213, SSPN, CNP, PRNP, LOC642852, SPHK1, FHL2, POLH, B3GNT9, ARHGAP1, CSNK1E, FBLIM1, PLAT, ZYX, ZC3H7B, BOK,
P3H1, ERAP1, CPED1, PARVA, TBC1D23, SLC20A1, HLA-C, ARL10, NOL4L, SH3PXD2A, FER, KIAA1549L, PHLDB1, FKBP10, COL4A2, PCNX2, MAML2, CNN2, CKAP4, SELENON, DUBR, MCFD2, MIR22HG, ZNF362, SEC24D,
VAMP5, DPP9-AS1, MEIS2, RTEL1-TNFRSF6B, BTN3A3, GPR68, SFXN3, TRANK1, DPP9, OAS1, TMEM44, IP6K1, MYO9B, SHC1, RASGRF2, CMTM1, CYB5R3, C1orf54, GULP1, MAP1LC3A, SLC7A5P2, GLT8D2, ANKRD53, NEXN, LAMB2,
TBC1D20, LAMB1, DCBLD1, TNFRSF6B, MGRN1, SUSD5, KIAA0513, LYPD1, GPR39, PSMB9, FBXO38, EVI5L, STIMATE, NBL1, SHROOM2, CSRP1, RND3, TBC1D9B, CCDC50, SASH1, EPG5, LOC100130331, ARHGEF28, XRN1, DLX1,
LRP1, CUL4B, SMPD1, CMTR1, NR2F1, RBCK1, NFIX, FRMD6-AS1, DRC9, PPM1M, ICAM1, ACTN1, TGM2, CCDC149, ITGB1, RNF31, KIAA1614, CLIP3, ADGRA2, PCDHGA12, MBNL1-AS1, HLA-J, GBP2, MICOS10-NBL1, MIRLET7BHG,
RSPH3, B4GALT7, TAP1, ASB1, IL11RA, NPHP3, CYB561A3, NOSIP, TLE4, CENPB, TPST1, TGFB2, SH3GL1, MB21D2, FBXL17, NCOA7, LOXL3, HSPB6, CHPF, TIMP1, CCN2, E2F7, FLYWCH1, RFLNB, FKRP,
PKD1L1, DLX2, SOCS1, PJA2, GAS6, NECAP2, GPAM, UBXN6, LMOD1, PMM1, LTBP2, GARRE1, MOK, MAVS, FBXO32, TIGD6, RASSF1, LSM11, PLEKHO1, DAPK3, BTBD9, TBC1D19, IER5, LARP6, LOX,
NLRC5, KLF12, VPS16, PLSCR1, METRNL, FKBP1A-SDCBP2, OPTN, MAN2B2, TOM1, SLC16A4, CHIC2, NF2, HYI, CCDC9, PRAF2, CREB3L1, PTPN23, CEP85L, KIRREL3, ZCCHC24, MYADM, TMEM200B, KIF26B, ELL2, MOSMO,
HERC3, MOB3A, LINC01465, LRP10, TCEAL3, PLBD2, HLA-B, HTR7P1, ARSB, TSPYL4, CITED2, PNPLA6, BTBD19, FSTL1, SLC25A28, APOL3, TNS3, MN1, ATP9A, EDARADD, ZNF703, BTN3A1, TRIM8, MYH9, LTBP1,
CHPF2, MEGF8, POTEI, YIPF5, LMO7, SELENOM, NOTCH2NLA, SYNPO, MAP3K12, FKBP1A, HGSNAT, SLC4A3, MAP4, NBPF12, CALCOCO1, TEKTIP1, ARFGAP3, WNT5B, UBE2E3, MMP14, PDGFC, POTEJ, NDUFS4, CCDC92, LLGL1,
SNX19, MIR3605, HERC5, ATN1, NBPF15, NRBP2, THBS1, NRSN2, LOC100133039, MIR423, MYD88, ZBTB47, RIPK1, KCND1, MAST4, ACTR1A, SH3BGRL3, TUBB6, ABCA1, SPEG, SMIM29, TEX28, MAPK7, CDCA4, MAFF,
PLEKHG4, NDEL1, STX12, WDFY2, MAPK11, HLA-F, OASL, BDNF, PRR12, GOLGA6L5P, LOC100507460, CYP20A1

Low expression (726):
ZNG1A, ZDHHC21, SMARCA2, CELF5, GSR, TLDC2, HSPA9, GJA9, ASIP, WDR38, USP11, MARS2, KANK1, BLTP3A, ZNF664, LURAP1L, ZC3H15, CPLX1, SAMHD1, TMEM38A, SLC4A9, ACTR3C, NR4A2, STRBP, ZDHHC11B,
HSPD1, SLC9A3-OT1, FZD5, LRPPRC, PFKFB1, FOXO6, MIR600, STON2, ZC3H8, KIAA1958, SULT1A2, MIR600HG, RAP1GAP, GGCT, RBAK, H2AC7, SYBU, KICS2, ZDHHC11, LSM5, SLC9A3, SFXN4, ALG1L2, DNAJC2, BRIX1,
EBAG9, PPP2R2A, POLR2H, CEBPA, RDH13, MUC20, TPSG1, NOL11, DKC1, MERTK, E2F5, PMS2, TMC8, CHKA, KCNQ4, LGALSL, ECI1, RPL23A, RDM1, ZNF138, SLC25A39, LINC02901, MYLK3, MAST1, TSEN54,
PRDM12, MMACHC, RNR2, LMBR1, SYNGR2, DIPK1B, PROSER2-AS1, GCLC, MRS2, FLVCR1, ENTR1, LCLAT1, PPP2R5A, DPH6, LOC100335030, SNORA50C, SNX10, GTF2IRD2P1, TMC6, TAF5, UNC13A, SNORD16, RHOV, IQCB1, ABHD17B,
AIF1L, NFIB, LOC100288152, DTNB, OPA1, SLC25A19, DDX55, SMPDL3B, FGD3, UBXN8, SLC17A7, SNORA84, TMX2, NDUFB9, LOC643387, SASS6, HSP90AB1, FAM47E, SEMA4D, CRYBG2, EPB41, CEBPZ, CATSPERZ, GEMIN8P4, RIMS3,
RRN3, IMPA2, NIPA1, H2BC7, INTS9, MRPL32, TPPP, TRIT1, SUPV3L1, CYRIB, TMEM38B, METTL5, STAG3L4, DCTN6, PGAM5, RNF32, TPD52, MTIF2, COX7B, POLR1B, MRPL3, METTL21A, MT-TM, MRPS30, SULT1A1,
HSD17B7, PCCB, NOP58, POU2F1, ALOX12B, COX5A, SLC25A5, SERPINF2, CCDC25, RUMY4, UPF3B, LRRC61, RFC5, EFNA3, TLK1, H1-4, SCARB1, MGAT4A, CGN, MCRIP2, MRPL30, MIX23, FASTKD1, TBC1D30, GRHL1,
SNORD98, KAZN, RPS6KL1, H4C5, PRMT3, LRRC8B, SNORD4B, EPHA10, ATL2, ZNF121, TSACC, ECE2, RPS5, TFRC, FAM241B, LOC100287042, AIFM1, TMSB4X, FGFR4, DDX18, CAPG, SCARNA16, RPS26, ZNF273, GPHRA,
SMG1P2, ZNF146, LMTK3, ZNG1B, TPK1, HSDL2-AS1, SACK1E, PARL, DBF4, DPH2, OTUD6B, RRAGD, ALDH2, SNORA23, WDR43, GPR160, CS, DNAJA3, MT-TV, ANKRD46, FCHO1, AGTPBP1, TFCP2L1, ZNF823, NDUFAF6,
FASTKD3, SPTBN2, SELENOI, ADPRHL1, KIAA0319, RASAL1, RPS16, COIL, H3C2, GPI, TIMM9, RPL38, NKPD1, RPPH1, SMKR1, GP6, MARVELD2, L2HGDH, PPIA, ZNF786, PRMT2IP, CEP95, GUCY2C, CEP83, AOC3,
CCT6A, KDM3B, PPAT, ZCCHC10, PRUNE1, H2BC8, STARD7, RMND5A, TBX10, MRPL11, MGAT3, C8orf33, MIF4GD, LOC389765, H2BC6, ELP3, EIF3H, SNORD1A, RFC4, OLA1, PPARGC1B, POLR1C, NPR1, DAP3, GATM,
PDCD2L, MRPL19, MT-TP, DLL4, ZBTB11, RPA3, FBXO27, RPLP0, MIOS, NIFK, XPO5, MRPS7, UMPS, SNORA14B, MAIP1, ZNF732, SLC25A5-AS1, TSGA10, HSP90AB2P, PAAF1, MRPS33, MRPS17, HSD11B2, DCAF13, HSPE1,
EPOP, NUP210, WWC1, RBM28, DNAJC19, RPS27A, CCDC88C, PRSS54, UCHL5, SPG21, BRI3BP, RHPN1, NDUFB5, DLD, CYSTM1, C6orf136, EBPL, NUDT8, LOC283693, FBXO45, HK2, CWC22, PSMA2, CCDC47, RSL1D1,
H2AC12, ZNRF2, TFAM, SNORA69, HSD17B14, GRB7, TRMT10C, CHAC2, FAM162A, ATPAF1, RBBP5, NIFK-AS1, CNNM3, PIK3C2B, SPAG17, DNTTIP2, PUS7, SORD, NOLC1, MIR4720, ADCY10, ACTR3B, NUP35, ATP5F1B, FKBP4,
KCNQ1, LOC100505932, SSU72, CNFN, ATP1A3, IL6R, PTCD3, PPIH, RAB37, PTGR2, SLC3A2, WDR74, ATAD2, TMEM70, KLHL26, SNORD18B, ALG8, CAMSAP3, SBNO1, MT-TL1, IMMT, OXNAD1, MRPS9, B3GALNT2, GLB1L2,
EMC2, NAA25, CHEK2, FCHSD1, MAP3K15, MRPL21, IRF5, CLPTM1L, COG2, LIPT1, TAS2R5, EAF1, NTPCR, MRPL42, SNRPD3, PAK6, EIF3J, RBIS, PRIM1, SLC25A13, SNHG1, MREG, DANCR, GRHL3, SNORA41,
EIF2AK1, CCT3, POLR3E, AURKAP1, STK26, STX17-AS1, WRN, TMEM97, ESRRA, MRPL48, EIF3B, THOC6, ABCG5, CCT5, DMC1, RPL30, ESCO2, WWOX, GPD1L, ARL5A, EIF2A, BUD23, ABLIM1, HOOK1, ACTA1,
ALKBH1, ZNF706, NKRF, URB2, RP9, ZNF473, CARMIL3, SNX4, PAICS, ATP5MC3, IPMK, PAXIP1-DT, FASTKD4, TOMM40, CCDC138, RIDA, RAB11FIP4, LRRIQ3, DIS3L, PLS1, CHN2, GAN, SEM1, RUNDC3A, UBE3D,
AOX2P, ODC1, ZSCAN5B, PSPH, ISG20L2, SDHB, TTC13, EPRS1, SORT1, CLNS1A, RN7SK, GHITM, PAXBP1, SNORA65, DUS4L, NAXE, DCLRE1A, CIAO2A, GARNL3, MSH2, LTAP1, ATP5PB, LIN9, PPIG, MUC1,
EPB41L4B, BICDL1, THNSL1, GUF1, ARHGAP27, TMEM52, WDR12, BOLA2B, ATIC, PAIP2, LYSET, PDHA1, ENTPD3, COX11, PRPSAP2, SORL1, TATDN1, TIMM8A, TOPBP1, GFM1, TMEM51-AS1, METTL23, GJA9-MYCBP, ZNF101, EMILIN3,
NLRP9, NAA35, CDC42SE2, BOLA3, RPL37, ZNF425, AFTPH, YRDC, SUB1, LOC100506469, TEX19, OCLN, KAT7, GEMIN7, ORC1, AIMP2, MRPL47, MUC4, AKAP1, TMEM182, TM7SF2, PNCK, FLJ22184, RSPH1, UQCC6,
MYO1G, PWWP2B, NOL10, SSB, DARS1, UNG, SETD6, PDSS1, LOC100129924, KLHL31, SOWAHD, UTP18, ZFAND1, RBM38, ANP32AP1, C2orf15, CASZ1, CCZ1, MRPL10, APIP, PRRG2, NSUN2, SPICE1, POT1, COX15,
ABITRAM, MAPKAPK5-AS1, NANOS1, PCBD1, BCL2L11, NIF3L1, USP2, SLIRP, SLC25A33, CIMAP2, MBTD1, TRAP1, ACKR2, PACC1, NIT2, AHSA1, PLBD1, HPRT1, FANCI, AK7, TADA1, ABLIM2, RFC3, DUS1L, SNRPC,
RPL8, AOC2, GNPDA1, GPR179, POC1B, METTL2A, ZNF107, USP3-AS1, URI1, IARS2, PMEL, GALR2, GMPS, HSBP1L1, SPINT2, INIP, MTERF1, ZNF395, TSLIG1, RFC2, C8orf76, MYCBP, TIMCC, SLC67A2, H2BC15,
ORC5, CHCHD10, LYRM7, GSDMA, POLR3K, GUSBP1, EIF3E, ZBTB35, RPLP2, PTCD1, LBR, WDR89, LINS1, MTHFD2, CFAP53, NR4A1, DSCC1, RPS21, TET3, H2BC4, MSH4, XPO1, SSBP1, GEMIN2, CFD,
ACP1, STEEP1, YOD1, ARMC10, EIPR1, MRPS5, PPTC7, ZNRF3, ZUP1, CCT8, RCL1, ATF3, PRDX3, CDC25A, NKAIN1, NAT10, PPP1CC, H2BC18, ZDHHC23, ENSA, CHCHD3, DHODH, GART, VBP1, MOAP1,
HSPE1-MOB4, WDR3, SBDSP1, PALS2, EXOSC5, CHORDC1, STAG2, CNBP, CCDC88B, GCSH, CEP20, NEMP1, CBX3, CEP72, PIGP, PLEKHB1, HINT1, BAZ1A, TMCC1-DT, NSDHL, STXBP2, MISO1, MRPS35, PIERCE1, RBAK-RBAKDN,
PARS2, FBXO41, MRPS15, FLJ45513, EML4, AUTS2, SLC29A1, RPS20, ZNF143, IDH3A, ANAPC16, BCAT2, MDH2, PHF14, PIGA, H2AC13, SLC25A10, FGF11, TINCR, MPHOSPH6, ZNF551, RIOK1, TSPAN33, MIMS1, TXLNG,
TBC1D31, ZHX1-C8orf76, GTF3C2-AS1, EIF2B5, TMEM41A, CLCN5, ZNF219, KAT8, FAM117B, ZNF124, PARPBP, JPH3, JTB, ORC2, CCDC163, ISCA1, SCAMP5, EFCAB10, MRPL13, ZNF92, ZNF467, SLC35F2, LOC100652897, VPS13A, UTP23,
XRCC2
